Organism: Homo sapiens
Source: miEAA, NPInter precursor

microRNAs (2):
hsa-mir-191, hsa-mir-122

microRNA set: RBCK1
